Transcription factor: GLMP (glycosylated lysosomal membrane protein)
Species: Homo sapiens
Database: ChEA3 tissue library, breast
Content: genes co-expressed with the factor in samples of this tissue

Co-expressed genes (300):
RP11-309L24.6, OR6B1, FBXO10, RCC2P8, AC009892.2, ZNF362, OR2AI1P, H2BW2, AC027612.1, ST6GALNAC6, TRPC7, ST7L, RP11-147K6.1, GAS2L1, TRPC3, ACE3P, RP11-12P19.2, CCT8L2, RP11-174E22.2, EXOSC4, OR10AH1P, RP11-452D2.1, DUX4L37, COX15, RP11-541H12.1,
RP11-314N2.2, VPS16, STK25P1, KRT8P27, GU182352.1, KRTAP9-7, NT5C1A, RP11-560A7.1, OR4C3, CTD-2533K21.2, CTD-3187F8.12, CICP5, OR6K6, LL22NC03-22A12.9, UNC93B8, RP1-48J14.1, RP11-81A22.5, ATP5PBP6, RP11-339B21.8, RP11-166N6.1, RP11-211N8.6, RP11-182E14.1, CTC-425K20.1, RP11-815I9.3, RESP18,
UNC93B2, AC068042.1, AC005255.5, NANOGP7, SOCS2P1, REN, AC008746.10, DUX4L17, B3GNT6, RP11-162O12.1, HAUS8P1, DUX4L26, FDPSP8, AC005034.2, IGLVIVOR22-2, RP13-254B10.1, PLEKHG5, ST13P11, RP11-552O4.2, RP11-591L14.1, TMEM198, CEACAM21, RP11-192B18.1, BECN2, CT47A6,
IZUMO4, SDCBP2P1, DUX4L27, CICP26, MTCYBP19, GS1-466O4.3, AXIN1, RP11-312J18.7, RPL23AP14, LL22NC03-48A11.14, RP11-106M3.2, PRSS46P, RP11-66N11.6, CCER1, WIZP1, OR3A3, RP11-486E2.1, FKBP4P2, ATG14, PVALEF, RP11-26C10.1, RP11-196G18.1, MTND6P19, CCIN, CABP2,
AMMECR1LP1, RP1-102E24.6, FER1L5, MAF1, RP13-177J6.3, BEND5, SPAG11A, ASPG, OR3A2, CTC-339O9.2, HMGN2P28, OR6Q1, RP11-235P11.1, KRTAP6-1, CCT8L1P, UGT1A13P, RP11-270M14.1, OR51F1, HMGN1P32, AARS1P1, OR4C45, RP11-46A10.6, CIMAP1D, TMED10P2, PRDX2P1,
NTF3, RP11-322N21.2, AC016700.4, KY, CLCNKB, RPS4XP1, RBM22P5, HLA-DQB3, DLGAP3, RGS8, IGLV2-28, ECM1P1, SLC25A3P1, VSTM5, OR52H1, JAKMIP2, AC139143.2, LIN28AP2, SOAT2, RP11-718M20.5, NOP56P2, SYN2, CA10, RP11-231I13.2, RPL36AP39,
GXYLT1P4, RP11-820I16.2, THRA, SLC4A3, SLC22A13, RP11-335L23.2, DUX4L35, USP49, AC008694.3, GALR2, RP1-52J10.9, GS1-124K5.9, PPIAP13, SLC31A1P1, EFCAB14P1, CEACAM16, RP11-568G11.5, COASY, AC093724.2, RP11-481L19.2, WBP1LP7, MBOAT4, PPP2R3B, ADRB3, RP11-281P11.1,
OR13E1P, RP11-84O12.3, BOLL, AC092610.12, KRT18P50, PHF2P2, ATP6V0CP1, KAT5, KIAA0586, RP11-346J10.3, FGFR3P1, CLDN17, RP11-188C12.2, MYLK2, CPXM1, RP11-872D17.8, GFRA3, HINT2P1, RP11-76N22.1, OR4A15, OR7E46P, SLC25A6P5, C1QL1P1, ELOCP24, RP3-431P23.2,
NALF2, KRI1, RP11-51E20.1, CTD-3051L14.14, DNAAF8, GSTO3P, RP11-478C6.1, HTR3A, KRT8P42, YPEL5P1, PSMC1P6, EXOC7P1, CATIP, AC008268.2, BICD1P1, KRT33B, ABHD14A, PRRT1, MKRN2OS, EFNB3, USP17L4, ADGRA1, CAV3, TMEM151B, MYL6BP1,
KB-1517D11.2, PABPC5, RP11-291C6.1, SLC66A2, SCTR, RP11-692E14.1, CH507-254M2.5, FAM166AP4, RP11-626I20.1, GNL2P1, ZSCAN5C, KRT78, RP11-501H19.2, ABHD17AP8, MOG, RS1, OR4C10P, OR11I1P, WI2-2118C23.2, ULK4P2, PDCD6IPP2, RP11-88I21.1, RPL7L1P11, PIWIL1, MAPKAPK2,
RP11-80F22.8, DUX4L34, TNK1, YBX1P7, AC103563.7, RPS3AP50, RP11-434D2.10, AC091813.2, IGHVII-53-1, OR9G1, OR5D18, MARK2P15, PLA2G5, PSMC1P3, TRIM51FP, CFAP74, RP11-342F21.1, KIF25, TRIM7, RP11-390F4.2, TRAV20, SLC17A8, RSBN1, GAPDHP44, RP11-1081L13.5,
ANOS2P, CCDC200, AMN, RP3-461F17.2, TUBB8P9, TEKT4, ZNF705D, EMC10, LINC03041, BIN2P2, RNF222, RFX4, TRBV7-3, RCBTB2P1, FAM166AP7, SLC10A2, MROH4P, OR4K12P, RP11-857B24.3, MINAR1, SPMIP6, RP11-157F20.1, SNX19P1, VPREB1, VTI1BP3
